Organism: Homo sapiens
Source: Enrichr library Rummagene transcription factors
Set type: gene sets mined from supplementary tables of open-access papers
Resource: https://rummagene.com/

Genes (58):
B4GALNT1, ATM, IPO8, TMEM25, JAM3, ATF7, APLP2, CUL5, MRPL48, DIXDC1, YAP1, SINHCAF, ARHGEF12, GXYLT1, STAT6, CEP57, SPRYD3, KIF21A, ADCY6, ZBTB39, KMT2D, KRT80, ARF3, TMTC1, ARCN1,
FIGNL2, LPCAT3, ANKRD52, YBX3, SLC38A1, SIK2, UVRAG, PKP2, FMNL3, AMOTL1, VDR, EI24, PLBD1, SLC2A14, ARHGEF17, ALDH3B1, NEU3, ASB8, AMIGO2, KDM5A, SERPINH1, NEMP1, SLC2A3, SMARCC2, M6PR,
ATP5MG, NLRX1, CCND1, SENP1, ATP5MGL, TMEM45B, CBL, AICDA

Gene list: PMC9013323-13577 2022 685 MOESM7 ESM.docx-6-KDM2A KDM2A
Study: PMC9013323
